Gene list: Brody myopathy ORPHA:53347
Species: Homo sapiens
Database: Enrichr library Orphanet Augmented 2021
Set type: genes associated with a disease
Resource: http://www.orphadata.org/

Genes (101):
- KHSRP (KH-type splicing regulatory protein)
- POLE (DNA polymerase epsilon, catalytic subunit)
- EME1 (essential meiotic structure-specific endonuclease 1)
- RABL6 (RAB, member RAS oncogene family like 6)
- ASB16 (ankyrin repeat and SOCS box containing 16)
- PPP2R3B (protein phosphatase 2 regulatory subunit B''beta)
- CARM1 (coactivator associated arginine methyltransferase 1)
- RECQL4 (RecQ like helicase 4)
- FBP2 (fructose-bisphosphatase 2)
- ITGB1BP2 (integrin subunit beta 1 binding protein 2)
- KIF18B (kinesin family member 18B)
- CHTF18 (chromosome transmission fidelity factor 18)
- PRMT1 (protein arginine methyltransferase 1)
- MAMSTR (MEF2 activating motif and SAP domain containing transcriptional regulator)
- PKN3 (protein kinase N3)
- MCM7 (minichromosome maintenance complex component 7)
- MYLK2 (myosin light chain kinase 2)
- TMEM201 (transmembrane protein 201)
- TWNK (twinkle mtDNA helicase)
- GTPBP3 (GTP binding protein 3, mitochondrial)
- THOP1 (thimet oligopeptidase 1)
- GINS2 (GINS complex subunit 2)
- ANKRD23 (ankyrin repeat domain 23)
- PELP1 (proline, glutamate and leucine rich protein 1)
- BOP1 (BOP1 ribosomal biogenesis factor)
- SLC29A2 (solute carrier family 29 member 2)
- MYOD1 (myogenic differentiation 1)
- ENO3 (enolase 3)
- PKMYT1 (protein kinase, membrane associated tyrosine/threonine 1)
- WDR62 (WD repeat domain 62)
- PABPC4 (poly(A) binding protein cytoplasmic 4)
- DNAAF5 (dynein axonemal assembly factor 5)
- CBX2 (chromobox 2)
- ATP2A1 (ATPase sarcoplasmic/endoplasmic reticulum Ca2+ transporting 1)
- MYBPC2 (myosin binding protein C2)
- MYL1 (myosin light chain 1)
- ERCC2 (ERCC excision repair 2, TFIIH core complex helicase subunit)
- TIMM44 (translocase of inner mitochondrial membrane 44)
- INCENP (inner centromere protein)
- AMH (anti-Mullerian hormone)
- MYADML2 (myeloid associated differentiation marker like 2)
- DDX12P (DEAD/H-box helicase 12, pseudogene)
- CHRND (cholinergic receptor nicotinic delta subunit)
- PITX3 (paired like homeodomain 3)
- WDR5 (WD repeat domain 5)
- CACNA1S (calcium voltage-gated channel subunit alpha1 S)
- PROB1 (proline rich basic protein 1)
- MAPK12 (mitogen-activated protein kinase 12)
- CCHCR1 (coiled-coil alpha-helical rod protein 1)
- CHAF1A (chromatin assembly factor 1 subunit A)
- SRPK3 (SRSF protein kinase 3)
- TCAP (titin-cap)
- XRCC3 (X-ray repair cross complementing 3)
- ADSL (adenylosuccinate lyase)
- MCM2 (minichromosome maintenance complex component 2)
- MACROD1 (mono-ADP ribosylhydrolase 1)
- AURKB (aurora kinase B)
- VARS2 (valyl-tRNA synthetase 2, mitochondrial)
- CKM (creatine kinase, M-type)
- TEDC2 (tubulin epsilon and delta complex 2)
- MYH2 (myosin heavy chain 2)
- C19orf47 (chromosome 19 open reading frame 47)
- LMNB2 (lamin B2)
- MYF6 (myogenic factor 6)
- CALML6 (calmodulin like 6)
- TRAIP (TRAF interacting protein)
- BCL2L12 (BCL2 like 12)
- E2F8 (E2F transcription factor 8)
- TCOF1 (treacle ribosome biogenesis factor 1)
- SETD1A (SET domain containing 1A, histone lysine methyltransferase)
- TMOD4 (tropomodulin 4)
- MYL6B (myosin light chain 6B)
- CEP131 (centrosomal protein 131)
- MYL11 (myosin light chain 11)
- PSMC3IP (PSMC3 interacting protein)
- LRRC30 (leucine rich repeat containing 30)
- TRAP1 (TNF receptor associated protein 1)
- DDX11 (DEAD/H-box helicase 11)
- CPSF4 (cleavage and polyadenylation specific factor 4)
- DBF4B (DBF4B-CDC7 kinase regulatory subunit)
- CEP85 (centrosomal protein 85)
- KLHL40 (kelch like family member 40)
- SPINDOC (spindlin interactor and repressor of chromatin binding)
- HROB (homologous recombination factor with OB-fold)
- ATXN7L2 (ataxin 7 like 2)
- CAD (carbamoyl-phosphate synthetase 2, aspartate transcarbamylase, and dihydroorotase)
- ATAD3A (ATPase family AAA domain containing 3A)
- TNNT1 (troponin T1, slow skeletal type)
- TMEM52 (transmembrane protein 52)
- RAD54L (RAD54 like)
- PLK1 (polo like kinase 1)
- OIP5 (Opa interacting protein 5)
- MTA1 (metastasis associated 1)
- ACTA1 (actin alpha 1, skeletal muscle)
- CHRNA10 (cholinergic receptor nicotinic alpha 10 subunit)
- SARS2 (seryl-tRNA synthetase 2, mitochondrial)
- ADM5 (adrenomedullin 5 (putative))
- DAZAP1 (DAZ associated protein 1)
- CDC25A (cell division cycle 25A)
- CHAF1B (chromatin assembly factor 1 subunit B)
- ACTN3 (actinin alpha 3)
